# CACNA1A

Organism: Homo sapiens
Source: miEAA, NPInter mature

microRNAs (3):
- hsa-miR-29a-3p
- hsa-miR-29b-2-5p
- hsa-miR-29c-3p
